Organism: Mus musculus
Source: Mouse Genome Informatics, Mammalian Phenotype annotations of single-gene genotypes

Genes whose perturbation gives this phenotype (11):
- Arc (activity regulated cytoskeletal-associated protein): Arc<tm1Amt>/Arc<tm1Amt> PMID:10727859
- Atad3a (ATPase family, AAA domain containing 3A): Atad3a<Gt(E118D03)Wrst>/Atad3a<Gt(E118D03)Wrst> PMID:23372768
- Bptf (bromodomain PHD finger transcription factor): Bptf<Gt(A012C04)Wrst>/Bptf<Gt(A012C04)Wrst> PMID:18794365
- Ctnnb1 (catenin beta 1): Ctnnb1<tm1Wbm>/Ctnnb1<tm1Wbm> PMID:10662781; Ctnnb1<tm2Wbm>/Ctnnb1<tm2Wbm> PMID:10662781; Ctnnb1<tm3Wbm>/Ctnnb1<tm3Wbm> PMID:10662781
- Cyp26b1 (cytochrome P450, family 26, subfamily b, polypeptide 1): Cyp26b1<tm1Hmd>/Cyp26b1<tm1Hmd> PMID:15030763
- Foxd3 (forkhead box D3): Foxd3<tm1Lby>/Foxd3<tm1Lby> PMID:12381664; Foxd3<tm1.1Lby>/Foxd3<tm1.1Lby> PMID:12381664; Foxd3<tm2Lby>/Foxd3<tm2Lby> PMID:12381664
- Mapk1 (mitogen-activated protein kinase 1): Mapk1<tm1Melo>/Mapk1<tm1Melo> PMID:14502223
- Pbx1 (pre B cell leukemia homeobox 1): Pbx1<tm1Mlc>/Pbx1<tm1Mlc> PMID:11566859
- Prkci (protein kinase C, iota): Prkci<tm1Ltg>/Prkci<tm1Ltg> PMID:23690951; Prkci<tm1.1Rfar>/Prkci<tm1.1Rfar> PMID:23690951
- Smad2 (SMAD family member 2): Smad2<tm1Enl>/Smad2<tm1Enl> PMID:9655392
- Smad4 (SMAD family member 4): Smad4<tm1.1Rob>/Smad4<tm1.1Rob> PMID:15215210

Phenotype: abnormal proximal-distal axis patterning
anomaly in the formation or development of a body structure, often a limb, in relation to the structure's proximity to the trunk or point of origin
Identifier: MP:0001705
Parent terms: is a abnormal developmental patterning
